Organism: Homo sapiens
Source: Gene Ontology annotations
Aspect: biological process
Evidence codes: IDA direct assay

Genes annotated directly (3):
- CALCR (calcitonin receptor): involved in, IDA PMID:35324283
- IAPP (islet amyloid polypeptide): involved in, IDA PMID:35324283
- RAMP3 (receptor activity modifying protein 3): involved in, IDA PMID:35324283

GO term: amylin receptor 3 signaling pathway
The series of molecular signals initiated by an extracellular amylin, or another ligand, combining with an amylin receptor 3 (AMY3), a G protein-coupled receptor complex, on the surface of the target cell. The AMY3 signaling pathway can also be initiated by the amyloid-beta complex. AMY3 signaling results in increased import of calcium ions into the cytosol across plasma membrane, increased phosphorylation of ERK1/2, Act, and a PKA regulatory subunit II, as well as increased expression of cFos.
Identifier: GO:0150061
Synonyms: AMY3 signaling pathway
Parent terms: is a amylin receptor signaling pathway
